Factor: Sox102F
Species: Drosophila melanogaster
Database: GTRD 18.06
Method: at least one ChIP-seq meta-cluster of the factor in the promoter, -1000 to +100 bp from the transcription start site

Bound genes (724):
par-6, pre-mod(mdg4)-U, lncRNA:CR44096, pre-mod(mdg4)-X, CG10077, lncRNA:CR45568, Kpc1, lncRNA:CR44723, GC, lncRNA:CR44699, Fhos, Dsp1, CG32115, CG18480, CG1662, CG7720, lncRNA:CR42794, Hexo2, PGRP-LB, HmgZ, PIG-Q, Dll, eIF5B, Pex11ab, CG16721,
Alh, Pdp, CG12316, Fas2, CG8188, Hasp, mir-4962, CG13085, moody, prtp, lncRNA:CR43654, CG1806, U2af50, CG10694, APP-BP1, pod1, smg, Rrp1, lncRNA:CR43475, CG43060, FBgn0264816, pico, FBgn0019643, CG11357, pre-mod(mdg4)-AD,
Fer1HCH, Fer2LCH, Nepl19, Cyp4d20, Kank, lncRNA:CR43126, Alg3, HP6, pre-mod(mdg4)-V, CG43736, Pyroxd1, sp3, brwl, Fbxl4, FBgn0086031, CG9004, CG1792, CG8034, CG34355, Lpin, CG5757, lncRNA:CR45906, E23, dnc, CG13501,
CG7330, snoRNA:Me28S-A774a, Lmpt, CG33116, FBgn0266452, Nepl20, Wdr37, Syx1A, nw, Ype, ClC-a, Rme-8, Corp, CG8180, ninaG, CG11267, DhpD, Mob2, RpS15, CG10555, RpS15Aa, Tsp42Er, Tcs5, jigr1, stg,
CG44569, CalpA, CG5541, CG45064, stwl, lncRNA:TS2, CG13919, hts, lncRNA:CR45668, CG3842, Ssl1, Tina-1, CG42353, CG5846, amon, RpS6, Sobp, snoRNA:Psi28S-2949, FBgn0260441, CG1602, CG7860, CG4743, lncRNA:CR45693, lncRNA:CR44760, CG7694,
PIG-L, tamo, PNPase, MICAL-like, Rack1, CG13896, CG12942, Nadk1a, phr6-4, RpL18A, asRNA:CR44431, CG31807, CR15345, CG3919, Sptr, Argk1, ex, lncRNA:CR45643, t-cup, ND-42, CG43102, CG5335, Rsbp15, Decay, Ncc69,
Coq7, CG1607, CG34136, Syx4, CG9471, lncRNA:CR44712, Ca-alpha1T, ds, Sodh2, lncRNA:CR45422, FBgn0086080, lncRNA:CR45640, CG8306, CG13016, eIF2Bbeta, fkh, papi, CG4408, CG9801, CG8320, CG42524, betaggt-I, RapGAP1, Fbw5, CG31262,
spri, CG1632, CG7029, CG7632, CG13531, tRNA:Leu-CAA-2-2, Trmt6, CG13101, Dpit47, CG8202, lncRNA:CR45539, CG9514, CG43814, Cyp6u1, CG5910, PIG-G, B52, Ciao1, Sptz, lncRNA:CR31840, larp, ear, cry, chb, CG2816,
RpL8, ND-75, l(2)34Fd, GILT2, Hers, lncRNA:CR43963, btsz, dx, CG10962, AnxB10, lncRNA:CR45593, CG31176, CG42747, CG1208, Fkbp14, mgl, CG9815, CG34398, CG17778, Sec16, NijA, Mec2, sm, Glt, Cht7,
GrlHz, Trp1, GstT4, Jheh1, Adck1, fw, nebu, CG13126, HPS1, CG42671, can, CG5888, Cchl, CR43100, dpr20, CG4496, Polr2B, CG34417, RpL24, Ent2, snoRNA:Me28S-A774b, lncRNA:CR44421, Mppe, stet, CG12093,
Kah, px, mts, Mhcl, CG17896, CG7988, OtopLa, CG1275, out, E(spl)mdelta-HLH, trol, CG6044, 140up, lncRNA:CR44331, Ugt302E1, Bhmt, SLC5A11, armi, MFS10, CG10602, Sk2, CG17726, CG13018, tRNA:Glu-CTC-3-1, IntS6,
Cyp317a1, Act5C, Alp12, CG5254, bys, Dus2, CG1824, CG42260, Mgstl, pre-mod(mdg4)-AE, PolD2, Rab5, CG15747, CG32512, CR33222, Ino80, CG2698, Nrt, CG6770, Boot, H2.0, asRNA:CR46044, pds5, hid, RpS28b,
lncRNA:CR44222, brm, CG7220, Acat1, CG11309, Rrp40, CG2004, wrd, htk, Rhp, RluA-1, PTPMT1, CG4297, sky, Ac13E, js, asRNA:CR44512, Mad, CG4586, CG6656, CG8420, Mal-A5, Bdp1, Eno, MYPT-75D,
CG43658, CG8046, Cbs, scaRNA:MeU5-C46, Zasp52, gammaTub23C, Mkk4, CG43901, org-1, FBgn0266441, mal, Svil, CG13921, ZnT63C, CG9948, Cp190, Cyp310a1, lncRNA:CR43650, mRpL23, Osi24, C1GalTA, shep, CG8419, RpL7A, CG17294,
cag, lncRNA:CR45820, CG15905, Fatp2, pigs, CG42542, P5CDh1, Hrb87F, Setd3, Pax, rdgC, Coq3, Usp30, mlt, mrj, CG13931, CG3009, CG12708, CG9147, deltaCOP, lncRNA:CR43287, regucalcin, CG14965, cher, Srp72,
TRAM, Magi, CG17075, CG12075, CG10747, for, Kal1, orb2, PKD, pre-mod(mdg4)-Y, Gs2, Ids, Gr32a, CG4658, Elp6, asRNA:CR46145, Coq4, ASPP, CG12118, elav, CG3603, yin, CG2258, PAN3, Sk1,
rau, Ir94h, ftz-f1, pnut, aph-1, Sema1a, sNPF, CG7183, Cnep1r2, ver, lncRNA:CR44709, Ptpmeg2, CG8100, CG42673, fliI, Tsp42El, CG13933, Cyp6a2, CBP, CG14100, Tango2, CG34056, sw, CG31778, twz,
lncRNA:CR34335, fws, sick, Adgf-A2, CG8142, Keap1, Sclp, lncRNA:CR44619, CG15784, bbg, lncRNA:CR44936, CG9921, Rtel1, gw, CG32182, CG11964, bowl, Uhg4, Cpr72Eb, cpo, Hk, sqz, Fie, CG15822, CG12194,
CG12935, lncRNA:CR32660, Rab39, GstZ2, pasi1, CG3961, tth, msi, Ufsp1, mRpS10, CG31808, Phyhd1, CG46339, tin, Sarm, whd, Stt3A, osp, CG17982, Irbp18, FBgn0028336, CG45544, Arl1, Ugt302K1, Nplp1,
tRNA:Asp-GTC-1-4, pdgy, Tsp42Eq, CG42694, sgg, lncRNA:CR43940, CG1146, snoRNA:Me28S-G3255a, E(spl)m7-HLH, oxt, CG5611, app, DCP2, CG42394, RpL23, CG6276, CG12643, CG42808, CG15211, prage, Best2, capu, Fmo-1, lncRNA:CR45754, qsm,
Cpr62Ba, CG12730, CG1635, fray, Piezo, Vha100-2, Gmap, cnc, Msp300, CG8892, CG4927, l(1)G0320, CG7627, nej, Sdb, CG6006, scaRNA:MeU1b-A234, lncRNA:CR43988, SCaMC, St2, E(z), CG1142, Aptx, AMPdeam, trio,
CG9522, tty, Adk2, Inx7, rt, Atet, spi, CG44040, Amun, msn, pre-mod(mdg4)-AB, ND-ASHI, pre-mod(mdg4)-E, Hrd3, Rad51D, Duox, Eogt, CG44838, lncRNA:CR42657, CG18622, CG10413, Samuel, C3G, Chro, Reck,
Gapdh2, CG45080, CG8079, Ac78C, CG15172, CG34038, CG9399, lncRNA:CR44589, CG5758, spn-B, CG2145, lncRNA:CR43716, Karl, CG2608, Lon, Pld3, CG14502, CG6330, CHMP2B, CG13082, lncRNA:CR46006, shop, swa, CAH3, Hpf1,
Apoltp, Hsp27, CG45065, Hsp83, CG43783, spz3, egl, CG10211, chas, AsnS, Nrx-1, lncRNA:flam, Cnx99A, Elp5, Acbp1, CG7737, CG14968, chif, CG32243, CG4709, lncRNA:CR44149, CG13566, RhoGAP16F, Kmn2, CG32176,
Art3, lncRNA:CR45399, CG15646, bves, Hs3st-A, psidin, mRpL24, CG3638, chn, Src64B, CG31886, SLIRP2, blw, Ama, snoRNA:Or-aca2, frc, CG7394, CG10660, Tom, CG7342, RpS19a, Obp83g, CG11710, dlg1, CG17754,
CG2930, ITP, tyn, CG6565, lncRNA:CR44546, CG13631, ph-p, M1BP, bib, alphaCOP, CG34126, Mtl, DNaseII, tutl, Rnp4F, FBgn0259700, Ugalt, CG13807, Mnat9, aru, GNBP3, Reph, Snx21, dpy, Obp99b,
Dic1, vers, nkd, l(2)k01209, lncRNA:CR32636, Gprk2, lncRNA:CR45650, Msr-110, magu, lncRNA:CR45234, CadN, asRNA:CR46264, UK114, CG1785, Pgant1, Rok, CG4860, Lamtor3, fz3, sea, RpL32, PIG-F, lncRNA:CR44636, snoRNA:Or-aca5, asRNA:CR44996,
lncRNA:CR33218, LeuRS-m, sdk, CG14830, CG13390, lncRNA:CR44867, Idh3g, MED15, lncRNA:CR44365, Dtwd2, CG7328, wake, lncRNA:CR44635, lncRNA:CR31044, Idua, Zfrp8, mRpL41, CG7943, mir-2491, MESR4, Gcn5, pre-mod(mdg4)-C, sls, Ucp4A, tRNA:Gln-TTG-2-1,
asRNA:CR43243, CG31705, CG1227, jbug, Sqor, MFS18, CG32767, br, tmod, CG11898, CG10433, pre-mod(mdg4)-W, lncRNA:CR44503, CG4338, CG5098, sns, CG32100, CG31789, Atg2, mamo, pes, tRNA:Gly-GCC-1-6, Rdh1, bbx
